Life stage: 398 min post first-cleavage Ce
Species: Caenorhabditis elegans
Database: WormBase development annotations
Description: The time period encompassing the 398th minute post first cleavage at 20 Centigrade with respect to Sulston's lineage tree.
Identifier: WBls:0000509
Parent terms: is a occurrent; is a C. elegans life stage occurring during comma embryo; part of comma embryo Ce

Genes expressed at this stage: WBPaper00040986 (56):
- cnd-1 (Neurogenic differentiation factor 1)
- nhr-69 (Nuclear hormone receptor family member nhr-69)
- rbm-26 (C3H1-type domain-containing protein;RRM domain-containing protein)
- attf-4 (AT hook-containing protein attf-4)
- madf-10 (MADF domain-containing protein)
- lin-39 (Homeobox protein lin-39)
- cdc-5L (Cell division cycle 5-like protein)
- nhr-171 (Nuclear receptor domain-containing protein)
- swsn-7 (ARID domain-containing protein;SWI/SNF chromatin remodeling complex subunit swsn-7)
- dsl-1 (Delta-like protein dsl-1)
- eor-1 (C2H2-type domain-containing protein;Zinc finger protein)
- rad-54.L2 (Helicase ARIP4;Helicase ATP-binding domain-containing protein)
- lsy-27 (Zinc finger protein lsy-27)
- nhr-25 (Nuclear hormone receptor family member nhr-25)
- ttx-3 (LIM/homeobox protein ttx-3)
- egl-5 (Homeobox protein egl-5)
- C25D7.10 (TPT domain-containing protein)
- saeg-2 (Suppressor of activated egl-4 protein 2)
- nhr-49 (NR LBD domain-containing protein;Nuclear hormone receptor family member nhr-49)
- nfyb-1 (Nuclear transcription factor Y subunit nfyb-1)
- ceh-43 (Homeobox domain-containing protein;Homeobox protein ceh-43)
- cep-1 (Transcription factor cep-1)
- ceh-41 (Homeobox domain-containing protein)
- sup-37 (C2H2-type domain-containing protein)
- glp-1 (glp-1/Notch intracellular domain)
- ceh-16 (Homeobox protein engrailed-like ceh-16)
- mab-5 (Homeobox protein mab-5)
- F21D5.9 (C2H2-type domain-containing protein)
- tps-2 (Alpha,alpha-trehalose-phosphate synthase;Trehalose-6-phosphate phosphatase C-terminal domain-containing protein)
- alr-1 (Homeobox ARX homolog alr-1)
- nhr-68 (NR LBD domain-containing protein;Nuclear hormone receptor family member nhr-68)
- dhhc-10 (Palmitoyltransferase)
- zip-8 (bZIP transcription factor 8)
- moe-3 (CCCH-type zinc finger protein moe-3)
- nhr-23 (Nuclear hormone receptor family member nhr-23)
- sdz-28 (BTB domain-containing protein)
- myrf-2 (Myelin regulatory factor homolog 2, N-terminal)
- elt-1 (GATA-type domain-containing protein;Transcription factor elt-1)
- gadr-1 (pseudo)
- ges-1 (Gut esterase 1)
- elt-6 (Transcription factor elt-6)
- mnm-2 (Zinc finger protein mnm-2)
- fkh-4 (Forkhead box protein fkh-4)
- die-1 (C2H2-type domain-containing protein)
- ama-1 (DNA-directed RNA polymerase II subunit RPB1)
- lin-26 (Transcription factor lin-26)
- egl-27 (Egg-laying defective protein 27;GATA-type domain-containing protein)
- ceh-6 (Homeobox protein ceh-6)
- tbx-8 (T-box transcription factor tbx-8)
- pgp-3 (Multidrug resistance protein pgp-3)
- C50F7.5 (Basic proline-rich protein)
- ceh-21 (Homeobox protein ceh-21)
- pal-1 (Homeobox protein pal-1)
- unc-130 (Forkhead box protein unc-130)
- R144.3 (C2H2-type domain-containing protein)
- pha-4 (Defective pharyngeal development protein 4)
